Endometrial_Salvesen09_11genes_PeakRegions
Homo sapiens, GeneSigDB

Table S4a. List of peak regions of amplification  deletion  and non-overlapping LOH *Mb coordinates using hg16 build. ?Frequency of amplification or deletion to any level. High-level amplifications were seen for LMYC  PIK3CA  EGFR  6p21.2  EGFR  CCNE1 (1 case each)  and MYC (2 cases).

Tissue: Endometrial
Study organism: Human
Platform: Agilent Arrays (more than 1)
Source paper: PMID 19261849, TableS4a1

Genes (7):
AURKA, CCNE1, EGFR, ERBB2, KRAS, MYC, PIK3CA
